Organism: Mus musculus
Source: TransmiR v3, ChIP-seq

Level 1: binding at a predicted promoter (11):
- mmu-mir-101c
- mmu-mir-191
- mmu-mir-21a
- mmu-mir-688
- mmu-mir-5136
- mmu-mir-7237
- mmu-mir-12187
- mmu-mir-7b
- mmu-mir-203b
- mmu-mir-7065
- mmu-mir-425

Level 2: binding at a promoter supported by high-throughput data (14):
mmu-mir-1930, mmu-mir-203, mmu-mir-3569, mmu-mir-5122, mmu-mir-6516, mmu-mir-6905, mmu-mir-6947, mmu-mir-6958, mmu-mir-697, mmu-mir-6984, mmu-mir-7028, mmu-mir-7037, mmu-mir-7663, mmu-mir-8103

Transcription factor: Fbxo21 (F-box protein 21)
